Organism: Homo sapiens
Source: Enrichr library Rare Diseases AutoRIF Gene Lists
Set type: genes associated with a disease
Resource: https://amp.pharm.mssm.edu/geneshot/

Genes (31):
ACE, ACR, ARC, ATM, BAD, BAX, C2, C3, CAD, CAST, CRP, EGFR, ELN, JAG1, KY, LPA, MAL, MEFV, MIP, MSN, OLAH, PAH, PTS, RAN, RHD,
SCD, SLC7A7, TF, TG, TNF, TTPA

Gene set: Pulmonary branches stenosis
